b16
Homo sapiens, Enrichr library Enrichr Users Contributed Lists 2020

Set type: gene lists contributed by users
Resource: https://maayanlab.cloud/Enrichr

Down-regulated or lower (66):
ACADM AGPAT5 ARID1A BAG2 BST2 BTF3L4 CDC73 CHAF1A CSNK2B EWSR1 EXOSC10 FDXR FSCN1 HAT1 HNRNPC HNRNPCL1 HNRNPCL2 HNRNPCL4 HNRNPR HSPA14 INTS9 KCNQ5 KHDRBS1 KLHDC4 L3HYPDH
LEO1 LINGO1 LMNA LMNB1 LYAR MAOB MAPRE2 MLF2 MOB1B MRPS30 NOB1 NOLC1 NONO NT5C2 NUDCD3 PIH1D1 POLDIP3 PPFIBP1 PRIM2 PRODH RFC4 RPS27 RPS27L RTKN SERBP1
SFPQ SLC7A6 SNX33 STEAP3 STUB1 TAGLN2 TMEM11 TMPO TPD52L1 TPR TRMT112 TUBA4A UBTF UQCRQ VPS37B VRK1
